# regulation of cobalamin catabolic process

Organism: Mus musculus
Source: Gene Ontology annotations
Aspect: biological process
Evidence codes: IBA biological aspect of ancestor; IEA electronic annotation; ISO sequence orthology

Any process that modulates the frequency, rate or extent of cobalamin (vitamin B12) catabolic process.

Genes annotated directly (1):
- Clybl (citrate lyase beta like): involved in, IBA; IEA; ISO

Identifier: GO:0106064
Parent terms: is a regulation of tetrapyrrole metabolic process
Regulates: regulates cobalamin metabolic process
Child terms with annotated genes: positive regulation of cobalamin catabolic process (1)
